GO term: protein-L-histidine N-tele-methyltransferase activity
Species: Sus scrofa
Database: Gene Ontology annotations
Description: Catalysis of the reaction: L-histidyl-[protein] + S-adenosyl-L-methionine = N(tele)-methyl-L-histidyl-[protein] + S-adenosyl-L-homocysteine.
Identifier: GO:0018064
Synonyms: peptidyl-histidine N-methyltransferase activity
Parent terms: is a N-methyltransferase activity; is a protein methyltransferase activity; is a S-adenosylmethionine-dependent methyltransferase activity
Aspect: molecular function
Evidence codes: IBA biological aspect of ancestor; IEA electronic annotation

Genes annotated directly (2):
- METTL18 (methyltransferase 18, RPL3 N3(tau)-histidine): enables, IEA; IBA
- SETD3 (SET domain containing 3, actin N3(tau)-histidine methyltransferase): enables, IEA; IBA
